Cyanidin
Homo sapiens, DSigDB

Evidence: ChEMBL activity

Targets (1):
- F2 (coagulation factor II, thrombin)
